# matrilin complex

Organism: Sus scrofa
Source: Gene Ontology annotations
Aspect: cellular component
Evidence codes: IEA electronic annotation

A cartilage extracellular matrix complex that mediates interactions between major components of the extracellular matrix such as collagens and proteoglycans and contributes to their fibrillar network. Exists as an obligate homotrimer.

Genes annotated directly: part of, IEA (4):
MATN3, MATN1, MATN4, MATN2

Identifier: GO:0120216
Parent terms: is a extracellular protein-containing complex; part of non-collagenous component of interstitial matrix
